Polyhydramnios
Homo sapiens, DisGeNET, all sources

UMLS: C0020224
Class: Pathologic Function

Score 0.3 or more (1):
- IGF2 (insulin like growth factor 2)

Score 0.1 to 0.3 (207):
ACTA1, ACTG2, ALPL, BIN1, AQP2, ARVCF, ASCL1, AVPR2, BRAF, BUB1, BUB1B, CFL2, CHAT, CHRNA1, CHRND, CHRNG, CLCN7, CLCNKA, CLCNKB, CNTN1, COL2A1, COL13A1, COMT, CREBBP, DHCR7,
DMPK, DNM2, SLC26A3, SLC26A2, EP300, ERBB3, ERF, FANCB, GPC4, FGFR3, FOXF1, FOXE1, FLNB, FUT8, GBA1, GBE1, GPC3, GLE1, GP1BB, HBA1, HBA2, HIC1, HOXD13, HRAS, HSD17B4,
HSPG2, INPPL1, ITGA6, IRF6, ITGA7, ITGB4, KCNJ1, KCNJ6, KCNQ1, KRAS, LBR, LMNA, MSX1, MTM1, MUSK, MYCN, MYF6, MYH3, MYH11, MYL2, MYLK, MYO9A, MYOD1, NEB, NOTCH2,
NRAS, NUP88, OTX2, PAFAH1B1, PLEC, PMM2, PRRX1, PTH1R, NECTIN1, RAF1, RAPSN, RET, RIT1, RPL11, RREB1, RYR1, SLC9A3, SLC12A1, SLC18A3, SLC25A1, SNAP25, SNRPB, SOS1, SOX9, ABCC8,
VAMP1, TBX1, TBCD, TPM2, TPM3, HIRA, UFD1, WNT3, YWHAE, BSND, SHOC2, LZTR1, CNTNAP1, CDK13, TP63, DPM2, PHOX2B, BUB3, HACD1, TRIP13, TRIP11, EFTUD2, LONP1, ADAMTS3, SEC24C,
SKIC3, CEP57, SEMA3E, PIEZO1, KIAA0586, FIG4, MAFB, MAMLD1, CD96, ZMPSTE24, TRAIP, KLHL41, SPINT2, EBP, MAGED2, SLC35D1, BICD2, KAT6B, PIGN, LMOD1, SIN3A, PHGDH, NPHP3, BBS9, PSAT1,
ASCC1, DYNC2LI1, MAP3K20, PRMT7, TMCO1, MAGEL2, DYNC2I1, TRPV6, CHD7, FLVCR2, VAC14, KLHL7, SMG9, LMOD3, SELENON, ADGRG6, TTC7A, GATAD2B, TBC1D24, KIDINS220, AARS2, WDR35, SLC5A7, SOX17, MTMR14,
ALG8, ALG12, PALB2, PLVAP, MYPN, PIGY, STRADA, SLC25A26, WDR81, SYT2, DIS3L2, KLHL40, AMER1, B3GLCT, CEP120, ESCO2, ASXL1, IBA57, TAPT1, HYLS1, JMJD1C, NALCN, TSEN54, DOK7, CRB2,
RSPO2, GLDN, KIF7, AGRN, KBTBD13, TMEM151B, ZBTB42
